# regulation of RNA splicing

Organism: Danio rerio
Source: FishEnrichr library Phenotype GeneRIF Predicted zscore
Set type: genes predicted for the term from their co-expression with genes already linked to it

Genes (117):
- ncapd2 (non-SMC condensin I complex, subunit D2)
- vox (ventral homeobox)
- hdac1 (histone deacetylase 1)
- bmp7a (bone morphogenetic protein 7a)
- cdt1 (chromatin licensing and DNA replication factor 1)
- cnot8 (CCR4-NOT transcription complex, subunit 8)
- leo1 (LEO1 component of Paf1/RNA polymerase II complex)
- cdc25b (cell division cycle 25B)
- pou5f3 (POU domain, class 5, transcription factor 3)
- cdc6 (cell division cycle 6 homolog (S. cerevisiae))
- utp4 (UTP4 small subunit processome component)
- sass6 (SAS-6 centriolar assembly protein)
- dkc1 (dyskerin pseudouridine synthase 1)
- nanog (nanog homeobox)
- bms1 (BMS1 ribosome biogenesis factor)
- sox11b (SRY-box transcription factor 11b)
- akap12b (A-kinase anchoring protein 12b)
- ror2 (receptor tyrosine kinase-like orphan receptor 2)
- cdh1 (cadherin 1, type 1, E-cadherin (epithelial))
- pnn (pinin, desmosome associated protein)
- tbp (TATA box binding protein)
- tp53 (tumor protein p53)
- med27 (mediator complex subunit 27)
- ddx27 (DEAD-box helicase 27)
- fzd7b (frizzled class receptor 7b)
- id1 (inhibitor of DNA binding 1, HLH protein)
- chd7 (chromodomain helicase DNA binding protein 7)
- tdgf1 (teratocarcinoma-derived growth factor 1)
- noto (notochord homeobox)
- med24 (mediator complex subunit 24)
- snai1a (snail family zinc finger 1a)
- desi2 (desumoylating isopeptidase 2)
- pwp2h (PWP2 small subunit processome component)
- tbx16 (T-box transcription factor 16)
- snu13b (SNU13 homolog, small nuclear ribonucleoprotein b (U4/U6.U5))
- uhrf1 (ubiquitin-like with PHD and ring finger domains 1)
- asb11 (ankyrin repeat and SOCS box containing 11)
- ddx39ab (DExD-box helicase 39Ab)
- pak4 (p21 protein (Cdc42/Rac)-activated kinase 4)
- foxi1 (forkhead box i1)
- rac1a (Rac family small GTPase 1a)
- ezh2 (enhancer of zeste 2 polycomb repressive complex 2 subunit)
- rarab (retinoic acid receptor, alpha b)
- nucleolin (nucleolin multifunctional protein)
- aurka (aurora kinase A)
- porcnl (porcupine O-acyltransferase like)
- ctcf (CCCTC-binding factor (zinc finger protein))
- nipblb (NIPBL cohesin loading factor b)
- nusap1 (nucleolar and spindle associated protein 1)
- kri1 (KRI1 homolog)
- gna13b (G protein subunit alpha 13b)
- ncaph (non-SMC condensin I complex, subunit H)
- ctnna1 (catenin alpha 1)
- sall4 (spalt-like transcription factor 4)
- tnpo2a (transportin 2a)
- smo (smoothened, frizzled class receptor)
- cyp11a1.1 (cytochrome P450 family 11 subfamily A member 1, tandem duplicate 1)
- sp1 (sp1 transcription factor)
- fdx1 (ferredoxin 1)
- snw1 (SNW domain containing 1)
- mapk14a (mitogen-activated protein kinase 14a)
- rrm2 (ribonucleotide reductase M2 polypeptide)
- ttk (ttk protein kinase)
- dvl2 (dishevelled segment polarity protein 2)
- stm (starmaker)
- aspm (assembly factor for spindle microtubules)
- unga (uracil DNA glycosylase a)
- her5 (hairy-related 5)
- vgll4l (vestigial like 4 like)
- apela (apelin receptor early endogenous ligand)
- sox3 (SRY-box transcription factor 3)
- sae1 (SUMO1 activating enzyme subunit 1)
- racgap1 (Rac GTPase activating protein 1)
- cdk2 (cyclin dependent kinase 2)
- cxcr4a (C-X-C motif chemokine receptor 4a)
- mtrex (Mtr4 exosome RNA helicase)
- vangl2 (VANGL planar cell polarity protein 2)
- epb41l5 (erythrocyte membrane protein band 4.1 like 5)
- mych (myelocytomatosis oncogene homolog)
- smarca4a (SWI/SNF related BAF chromatin remodeling complex subunit ATPase 4a)
- vrtn (vertebrae development associated)
- ruvbl1 (RuvB-like AAA ATPase 1)
- wdr43 (WD repeat domain 43)
- cfdp1 (chromatin remodeling protein CFDP1)
- esco2 (establishment of sister chromatid cohesion N-acetyltransferase 2)
- hcfc1a (host cell factor C1a)
- her7 (hairy and enhancer of split related-7)
- arf5 (ADP-ribosylation factor 5)
- bmp2b (bone morphogenetic protein 2b)
- actl6a (actin like 6A)
- gdf3 (growth differentiation factor 3)
- metap2b (methionyl aminopeptidase 2b)
- ssrp1a (structure specific recognition protein 1a)
- ryk (receptor like tyrosine kinase)
- fbl (fibrillarin rRNA 2'-O-methyltransferase)
- irag2 (inositol 1,4,5-triphosphate receptor associated 2)
- elavl1a (ELAV like RNA binding protein 1a)
- prps1a (phosphoribosyl pyrophosphate synthetase 1A)
- cyp26a1 (cytochrome P450 family 26 subfamily A member 1)
- smyd5 (SMYD family member 5)
- itga5 (integrin subunit alpha 5)
- etv4 (ETS variant transcription factor 4)
- rad21a (RAD21 cohesin complex component a)
- wnt11 (wingless-type MMTV integration site family, member 11)
- slc43a1a (solute carrier family 43 member 1a)
- brd2a (bromodomain containing 2a)
- dhx16 (DEAH-box helicase 16)
- eve1 (even-skipped-like1)
- ccnd1 (cyclin D1)
- rbmx (RNA binding motif protein X-linked)
- prmt6 (protein arginine methyltransferase 6)
- acvr2ba (activin A receptor type 2Ba)
- smad5 (SMAD family member 5)
- dtl (denticleless E3 ubiquitin protein ligase adapter)
- gspt1l (G1 to S phase transition 1, like)
- prim1 (DNA primase subunit 1)
- atp2b1a (ATPase plasma membrane Ca2+ transporting 1a)
